ATR-ATRIP complex
Canis lupus familiaris, Gene Ontology annotations

A protein complex that contains the protein kinase ATR and ATR-interacting protein (ATRIP) and binds single-stranded DNA; ssDNA binding affinity is increased in the presence of replication protein A.

Identifier: GO:0070310
Parent terms: is a nuclear protein-containing complex
Aspect: cellular component
Evidence codes: IEA electronic annotation

Genes annotated directly (2):
- ATR (ATR serine/threonine kinase): part of, IEA
- ATRIP (ATR interacting protein): part of, IEA
